lipoprotein biosynthetic process
Canis lupus familiaris, Gene Ontology annotations

The chemical reactions and pathways resulting in the formation of any conjugated, water-soluble protein in which the covalently attached nonprotein group consists of a lipid or lipids.

Identifier: GO:0042158
Synonyms: lipoprotein anabolism; lipoprotein biosynthesis; lipoprotein formation; lipoprotein synthesis
Parent terms: is a macromolecule biosynthetic process; is a lipoprotein metabolic process
Child terms with annotated genes: protein lipidation (2)
Aspect: biological process
Evidence codes: IEA electronic annotation; ISS sequence or structural similarity

Genes annotated directly (1):
- APOE (apolipoprotein E): involved in, ISS; IEA

Further genes annotated to more specific terms (2):
- GLUL (glutamate-ammonia ligase)
- ZDHHC8 (zinc finger DHHC-type palmitoyltransferase 8)
